Curated Gene Ontology annotations of one organism
Evidence codes: ISS sequence or structural similarity; ND no data

DNA binding (molecular function, GO:0003677)
- His4 (Histone H4): enables, ISS PMID:14676429; enables, ISS

alpha-amylase activity (molecular function, GO:0004556)
- Amyrel (Alpha-amylase-related protein): enables, ISS

molecular_function (molecular function, GO:0003674)
- CecC (Cecropin-C): enables, ND

protein-containing complex binding (molecular function, GO:0044877)
- His2B (Histone H2B): enables, ISS (has input NuA4 histone acetyltransferase complex)

structural constituent of vitelline membrane (molecular function, GO:0008316)
- Vm32E (Vitelline membrane protein Vm32E): enables, ISS

Ndc80 complex (cellular component, GO:0031262)
- Spc25 (Kinetochore protein Spc25): part of, ISS; part of, ISS PMID:17333235

extracellular region (cellular component, GO:0005576)
- Anp (Andropin): located in, ISS PMID:1899226
- Vm32E: located in, ISS
- Dsk (Drosulfakinins): located in, ISS

muscle myosin complex (cellular component, GO:0005859)
- Mlc1 (Myosin alkali light chain 1): part of, ISS PMID:3106119

nucleosome (cellular component, GO:0000786)
- His4: part of, ISS; part of, ISS PMID:14676429

nucleus (cellular component, GO:0005634)
- Spc25: located in, ISS

defense response to Gram-positive bacterium (biological process, GO:0050830)
- Anp: involved in, ISS PMID:1899226

male-specific antibacterial humoral response (biological process, GO:0006962)
- Anp: involved in, ISS PMID:1899226

meiotic metaphase chromosome alignment (biological process, GO:0051311)
- Spc25: involved in, ISS PMID:17333235

meiotic spindle organization (biological process, GO:0000212)
- Spc25: involved in, ISS PMID:17333235

mitotic metaphase chromosome alignment (biological process, GO:0007080)
- Spc25: involved in, ISS PMID:17534428

nucleosome assembly (biological process, GO:0006334)
- His4: involved in, ISS; involved in, ISS PMID:14676429

sex differentiation (biological process, GO:0007548)
- janB (Sex-regulated protein janus-B): involved in, ISS
- janA (Sex-regulated protein janus-A): involved in, ISS

smooth muscle contraction (biological process, GO:0006939)
- Dsk: involved in, ISS

vitelline membrane formation involved in chorion-containing eggshell formation (biological process, GO:0007305)
- Vm32E: involved in, ISS

Organism: Drosophila teissieri
